Factor: SP140 (SP140 nuclear body protein) (part 2 of 6)
Species: Homo sapiens
Database: GTRD 20.06
Method: at least one ChIP-seq meta-cluster of the factor in the promoter, -1000 to +100 bp from the transcription start site

Bound genes, continued:
STOX1, ZKSCAN1, CLDN16, NOS1AP, HEG1, PNCK, SOX9, VWA8, MAPK8, LOC102723413, ENSG00000258253, NLGN4Y, DOP1A, ACYP2, SMG6, AL359091.5, NME8, TIMP1, UNC5CL, TMEM184A, LOC100418723, XXYLT1, ENSG00000261832, HTR2C, STOM,
FBXO39, KBTBD6-DT, FPGT, ZNF101P2, AC078776.1, CAMKMT, KRT5, ENSG00000217825, CTSB, LFNG, UFD1, FBXO34, ENSG00000234647, TTPA, STKLD1, ARHGEF33, ZC2HC1A, CAMK2G, CCDC88C, FAM135A, PDZRN4, LINC02909, IGF1R, PPP4R2, ENSG00000253218,
MCEE, NT5C1B, INPP4B, HERC6, LINC00486, HOXB3, LOC124901165, ENSG00000232624, MIR4512, DAB2, TBL1XR1, AL049594.1, PARP12, GFOD3P, AC004706.1, MAPK13, YWHAH-AS1, LOC100129573, CABP4, CDK4, RPL26L1, SLITRK2, CLUL1, TAGLN, NCOR1,
AC008686.1, LOC127814295, ABHD17A, ENSG00000279993, ENSG00000237854, ENSG00000279296, ARID3A, LINC00927, CPN2, NTM, ENSG00000231840, DPM2, URAHP, P2RX5, ALDH1L1-AS2, ENSG00000277500, STAG2, NINJ2, ENSG00000225422, ENSG00000255585, NFS1, ZNF747, CDCA7, RN7SL472P, ENSG00000234620,
ENSG00000274721, CLEC4OP, BCAS3, NIT1, CDON, WDR13, ENSG00000225112, LINC01788, AP002840.1, ENSG00000269755, DLGAP1, PEBP4, SMIM10L1, WASL-DT, TRMT9B, CALR, MAST4, AL121612.1, TRPM3, NRG1, HECTD3, ENSG00000220986, KASH5, MRPL36, SSPOP,
MTHFD1, SERPINE1, ENSG00000186369, SLC44A2, AMOT, YEATS2, NDUFV2, TUBA4A, SNTB2, ENSG00000267334, COX4I2, ENSG00000264300, CEP83-DT, CRPPA, SEMA3F, AL161785.3, KRT18P67, SLCO1B3, PIGL, RUFY4, PTPRJ, ATP5PF, PGS1, APEH, ENSG00000228711,
LINC02519, DIMT1, AC104184.1, PROK2, PRR15, GINS4, ZSCAN22, RPL36P20, ENSG00000214433, TATDN2, CSDC2, MYH14, HNRNPD, AC005736.2, MIR3137, FGF20, NCF4, AC084809.1, SNORA7A, ENSG00000227765, ENSG00000275503, TM2D2, HGSNAT, CAPN8, ANXA4,
FGD6, ENSG00000259318, LINC02739, PHKG1, DCC, LOC124904039, ENSG00000234200, FAM217A, KLK9, AL049612.1, ENSG00000242849, TSC22D3, SPMIP1, PATL1-DT, ENSG00000198526, TRIM69, LOC124902108, MAP1B, HSPA5P1, ACVR1, PIM2, AC006017.1, TMEM222, RPL37A-DT, ENSG00000230337,
B9D2, AC025766.1, AC125494.1, LINC03021, COL9A3, ASAH2B, AC009309.1, ENSG00000267518, STX3, ATRN, ENSG00000233197, ENSG00000214269, RPL34P27, GPX7, ETS1, SEC22A, ENSG00000248986, SOHLH2, LINC00173, RNF20, LINC01757, ENSG00000235586, LINC01231, SLF2, GTF2E2,
RDM1P5, FLG-AS1, ARHGEF6, ENSG00000230614, CD300LG, EYA1, ENSG00000256720, ENSG00000218976, CCDC180, LINC00917, CAP2, ENSG00000277542, HK2-DT, ENSG00000215049, ATP1A3, ENSG00000223813, FLJ12825, SYCP2L, TGS1, KHNYN, LRRC49, FBLL1, PLEKHB1, WDR75, BRSK2,
CELF1, ANKFY1, KCNS1, ANKRD13B, FGF12-AS1, ZNF598, ENSG00000213987, CAMK1, HNRNPU, ADCK5, SZRD1, LRRC20, TNS4, ADAP1, MFSD2B, TVP23A, USP40, DIPK2B, BRAT1, XBP1, ENSG00000228275, MISO1, ENSG00000214145, MED12L, SMUG1,
TTF2, ENSG00000232218, IL5, MIR106B, CLCNKB, KCNC4, ENSG00000253415, ENSG00000279172, HHEX, TMEM230, NUB1, SEC14L6, DONSON, PTCD1, ENSG00000258636, GRM4, NPHP3-AS1, NUDT19P4, ENSG00000266953, FHOD3, ADAM11, ZNF57, KCMF1, DYNC1LI2-DT, GNG5,
VPS26B, BCL2L11, SERINC1, RN7SL498P, CCDC68, TPPP3, ENSG00000229259, NHERF4, RAB17, LETR1, MTHFSD, C1orf21-DT, MIR3667HG, ZBTB32, KLK4, ZNF213-AS1, USP7-AS1, RHOJ, PROKR1, RBM22, GATAD2A, RORA, PIK3IP1, RBP1, TOM1,
CCL18, WWTR1-AS1, ENSG00000213959, FUT3, ZFYVE21, AL121672.1, CLDN18, ENSG00000240477, ENSG00000280162, CCDC88A, LAT2, LOC105372430, LINC02521, SLC5A9, NT5DC1, DNHD1, PRELID2, PDP1, DGLUCY, RBBP8, CD55, VTRNA2-1, SEC23A, TMEM95, ENSG00000266120,
TM4SF19, ENSG00000225413, ENSG00000251186, LRP1-AS, GSTM3, AC009487.3, SASH1, PPP2R2D, KCNJ2, CLPS, PRSS48, EFCC1, SMG7, ADGRG1, NKAIN3, LETM2, NEK6, MIR1272, COX7A2L, AL159153.1, CCR6, RPS2P57, ENSG00000244561, XAGE-4, CPD,
POU2AF3, RFKP2, MMP2, USP10, AC106799.1, ENSG00000263627, COLGALT1, ENSG00000267348, LINC00466, ACTG1P14, LOC101927608, ENSG00000279469, MNT, MANEAL, PRRC2B, NMRAL1, FOXK2, LARP1BP1, LINC01671, ENSG00000223725, LINC00665, ENSG00000248587, ENSG00000258690, KIF1A, EFCAB14-AS1,
ENSG00000270788, ENPP7, ZNF134, AL162151.1, ENSG00000255166, MYOM2, CIITA, ENSG00000270745, ABI3BP, ENSG00000257135, ENSG00000236015, AKAP13, OVGP1, AVPR1B-DT, PLSCR4, TSPAN3, MLF1-DT, STAM, FIBIN, TRBV3-1, AP000347.2, PLEKHN1, TBC1D8, SMIM24, EPN1,
ILDR2, RUBCN, PASK, AC084030.1, ENSG00000227236, BUD31, SLA2, TREH, NHS, THSD7A, SMIM10, ZFYVE1, RBM17, OR8J2, LRRC41, ACTR1A, ADGRE2, CHD7, ENSG00000231480, ENSG00000258048, SLC39A11, ARID1B, ENSG00000274874, AC009271.1, LAMA5,
PLA2G15, PPP1R17, LOC124903615, ELN, ENSG00000239881, LINC01973, AL389889.1, GPX3, ENSG00000226986, ADAM23, PARLP2, LAMA2, ENSG00000225719, AL031848.1, HEATR1, MIR6826, ENSG00000281311, MPO, RNA5SP422, ELSPBP1, MT1G, SMG5, AFDN, ENSG00000265028, SEC61G,
DSEL-AS1, ENSG00000224172, FGFR1, SLC25A48, LOC105379699, RNU5E-6P, PPIH, LOC105370532, TMPRSS3, LMO1, DRC4, CUL9, RPL7AP14, NLRC3, HOXA2, SULT1A2, ARHGEF1, CCDC81, IL17B, FNDC4, TCP11L1, MALT1, DNAJC27, ENSG00000225585, GATA4,
ZNF233, C1D, GART, OSR2, ENSG00000271707, COPB2, CLCN1, ZNF610, ENSG00000279861, SLC38A12, ENSG00000272639, ENSG00000254013, DCTN1, POLH, AC008567.2, ENSG00000258090, PROS1, CIAO3, AL353052.2, CHROMR, ENSG00000270780, VN1R35P, AL355312.2, PIGQ, DNAJC7,
CHRNA9, FIG4, ENSG00000242162, LOXL2, FANK1, MIR3189, YAE1, NCOA6, SCRN3, ENSG00000258325, CDCA3, PCSK4, ENSG00000243995, FAM99B, ING5, GCC2-AS1, KCNJ18, RAD51AP1, SLC35A1, EVA1C, CRISPLD1, LOH12CR2, C19orf53, MIR7150, PPP1R15A,
DGKD, UGT3A2, LOC101927434, SCARNA2, EREG, ENSG00000257808, FAM228A, ENSG00000237379, RNU6-1149P, METTL21C, PNLIPRP2, CUEDC2, LRFN5, ARMC12, RABGAP1L, ENSG00000260742, ME2, SIK3, ACSS1, TDP1, DNAJC10, TALDO1, AC008667.4, GFOD2, C17orf114,
MIS18BP1, NCEH1, SLCO1B3-SLCO1B7, ENSG00000231675, ENSG00000226981, MC5R, DNAJC1, ENSG00000250243, HMGCLL1, DIS3L-AS1, RTL5, CCSAP, INSIG1, ENSG00000257878, IPO8, SNAI3-AS1, LMBR1L, HNRNPUL1, IGBP1, AC091891.1, MYCNOS, ENSG00000171570, ITPRID2, ENSG00000225138, ZCCHC17,
ENSG00000234016, ENSG00000234457, SAE1, PARVA, KRT8P49, SART1, AC005786.2, HMGN1P15, SIGIRR, SNORD83A, AC008738.1, ENSG00000276771, ANKRD52, USP53, ZNF706, ENSG00000215381, LINC00885, AL499627.1, TMEM17, USP6NL, ENSG00000213328, BTBD2, LHPP, MROH1, FAM194C,
UBE2E1, CCZ1P1, AC015813.4, RAB11B-AS1, SCARNA16, TRH, FBH1, PDZD9, IL32, ENSG00000253213, AL034428.1, HLTF, SELENOT, LINC00469, DUSP13B, NAXD-AS1, AC126773.6, GOLGA8A, IL34, CCDC42, MARCHF11, PLAA, ARHGAP28, NPTX2, CHCHD2P5,
MIR3912, ENSG00000233155, ZNF691-DT, CENPS-CORT, FAM13C, ENSG00000278999, AC005253.1, RPL39L, KCNK3, SAP30L, ENSG00000231976, TRAPPC3, ENSG00000279014, MIR4258, WASF2, AC007223.1, ATP5F1B, ERVK3-1, LINC00494, ENSG00000229593, DNAJB5, MIR5699, ENSG00000271119, ERCC4, CBX1,
MIR1275, AL162412.1, ZNF674, PGBD2, ENSG00000270897, SPTBN2, NFYB, LOC124904048, SLC16A14P1, EDC3, SMG7-AS1, ENSG00000275944, PHLDA3, ENSG00000232504, RFC2, MPC2, LOC102724087, GHRHR, HMCN1, RB1CC1, ENSG00000215165, RN7SL543P, NPHP3, ZNF445, MIMT1,
TPM1, DYNC1H1, DARS1, ERCC1, NCOR2, CEACAM4, FBXO4, LOC124902723, PIGB, CHEK2P2, ST3GAL5, PAX6, ENSG00000265099, ENSG00000266441, JAKMIP1, ABCC1, NUDC, FADS1, GLYATL1, ENSG00000272068, SHISA4, PRDM15, THRAP3, ENSG00000251304, THUMPD3,
ENSG00000260057, ENSG00000273299, MIR33A, HSD11B1L, AC007861.2, ENSG00000276991, SWT1, LINC02202, MND1, TMEM154, C6orf52, SRA1, TTC21B, COMMD5, CDKN2C, HSP90AA1, HIF3A, RTBDN-AS1, EIF2B3, RNY4P30, ABLIM2, DACT2, CDK9, C1GALT1C1L, MIR205HG,
IHH, PSMD14-DT, BPIFB6, DR1, BMP8A, PPFIBP1, PIGV, KRTAP12-5P, CTXND1, MFGE8, FAM120AOS, RN7SL445P, GBA1, MPV17L, ENTPD1-AS1, TPM4, MIR1470, FGF12-AS2, AURKB, PUDPP3, ZFHX4, CREB1, ENSG00000250560, HMGN1P32, IL36RN,
ENSG00000228485, C16orf96, BEND3, ENSG00000273106, ERLEC1, PTGR1, KRT18P27, ILK, RNU6-845P, GAL3ST1, ENSG00000225216, LOC124906685, CYP24A1, ENSG00000224806, EWSAT1, RNPEP, CASC18, TMEM68, ZNF746, AP1G1, PPP1R12B, PLEKHA3, MAFA, MEIKIN, ENSG00000214265,
NXPH3, KLK10, RPL13AP16, GTF2IRD1P1, BROX, SLC1A7, ENSG00000213612, F12, LINC02730, SCUBE3, ENSG00000251619, LOC105373346, AL359182.1, OR7M1P, ENSG00000232789, FNDC3B, LAMB2, ZNF789, ENSG00000228590, SLC23A2, TMCC2, FAIM2, TAFA5, ENSG00000228674, TRIM11,
ACD, ALDH1A3-AS1, AC098649.1, ENSG00000263370, BICDL1, FGF10-AS1, AC099567.1, TENM3, U2SURP, ANK1, MAP3K20-AS1, SLC51A, ANKS1B, SLC12A5, FHL1P1, CH25H, PKIG, ENSG00000145979, AC096996.2, YWHAG, LOC105375844, ASNS, ANKRD53, CHMP1B, LRATD2,
LOC105373418, ZNF436-AS1, PPP3R1, RNA5SP19, SIGLECL1, ALDH9A1, BLOC1S2, ENSG00000172974, ENSG00000273433, MIR7160, C2CD2, CD226, RN7SL45P, PAAF1, APBA3, RGS22, OPRD1, ADAM32, SEPTIN2, ZNF567, ENSG00000271664, POMGNT2, AC139493.2, ASCC3, ENSG00000258959,
C11orf97, PARP10, TEP1, RTL1, UBXN10, ANKRD33BP1, GNAO1-DT, RPS2P21, ENSG00000261448, MECP2, KCNK4-CATSPERZ, GAST, ENSG00000259609, NIBAN3, PPM1E, RCE1, KRABD2, AC134349.1, TRIT1, IRF9, MYCBP, SIAH1, DNASE1L1, LINC02395, MFAP4,
ENSG00000260899, AC021491.1, DPF1, FAHD2A, TJAP1, DRAM1, ENSG00000282840, LINC02572, FAM169A, LARGE-AS1, ENSG00000279409, RPGR, RN7SL176P, ZNF283, AC006042.1, SYNC, ENSG00000232943, ENSG00000283176, ENSG00000240131, PCBP3, KLF11, ENSG00000217805, BORCS5, NTRK1, ENSG00000271727,
ETF1, P2RX3, QTMAN, PIWIL1, CLIP2, ENSG00000223473, PROM2, CYC1, CFAP70, NME2, CACNA1E, SEC62, AC006372.2, LINC02931, ENSG00000251455, ZFHX2, KPTN, STXBP5-AS1, MIR6085, NUDT6, EIF3K, TMEM138, ZNF234, TCHP, RNU6-430P,
SUMF2, LINC01817, AC044849.1, ENSG00000237008, POLA1, ENSG00000261299, FARSA, ENSG00000263729, ENSG00000248275, ENSG00000231466, ENSG00000237126, AC233992.3, KRT18P25, GIGYF1, PLEKHH1, DAW1, ENSG00000224232, PXN, DUOX1, SORBS2, GARS1, ENSG00000269172, TNFAIP2, MCOLN1, EBI3,
TMEM178A, TP53BP1, WDR12, ACACA, GHR, ENSG00000258074, MZT1, RN7SL164P, POPDC1, AC131009.2, NPY, FHL3, AKR1D1, ABCC5, KIFBP, ENSG00000269921, OSBPL5, CETN1, DDX3X, MGAT3, TOPBP1, LOC107985659, RPL7L1P2, TMEM147, CFAP119,
KCNIP4, ENSG00000234026, LRRIQ3, AL596202.1, PTPN1, TRAPPC2B, PSME3, DACT3, ENSG00000270982, MIR449C, C2orf42, SDAD1P1, ENSG00000239783, EN1, AC131009.3, SUCO, ATP2B2-IT1, ENSG00000279796, ENSG00000227728, NRN1, DMPK, TTC21A, ENSG00000237268, UBTD2, SNAP23,
HCRT, ENSG00000280893, LMF2, ENSG00000273796, DDX18, DELE1, CNTN4, CORO2B, AC012676.3, ENSG00000259827, PIWIL4-AS1, ENSG00000218048, AC027601.3, RNPC3-DT, EIF4G1, PVT1, TAF10, FMN2, PHF10, NCLN, MYZAP, MRPS16, SUN1, ADGRF3, ENSG00000140650,
ENSG00000280194, ESPL1, RHPN1, KXD1, B3GALNT1, GFI1B, PDCL2, ENSG00000258469, ENSG00000235546, GABRB1, OSBP2, LOC101929073, MCHR2-AS1, ENSG00000225774, LTB4R, RMI1, PKIB, EOLA2, SIRT4, ZNF697, SLC35D1, CERS2, RNASE4, NEIL1, LPIN3,
CAPN7, HNRNPLL, ITGA9, FBXO30, HYCC2, LOC100506271, CDH3, AC144836.1, ENSG00000203321, WWC2-AS1, STAC, HAPSTR2, RFFL, AC010271.2, AF067845.5, TMEM178B, ENSG00000253552, KRTAP5-5, CUL5, KIF6, ZEB1-AS1, CDKL1, SLC6A12, ENSG00000258741, RPS2P32,
ENSG00000233797, ENSG00000230929, BCAN, ENSG00000244649, TRAPPC10, OFD1P17, FA2H, TDG, PCDH10-DT, CDH18-AS1, AL160271.2, GVQW3, ASB5, SNORA14B, ALPK2, ENSG00000225992, ISCU, SYS1-DBNDD2, ARID5A, ENSG00000267583, CKAP2, ANKRD49, SREK1, C1orf198, ZNF568,
ENSG00000224669, MAGOH, AEN, PAXIP1-DT, RNU6-244P, ENSG00000251101, UMPS, LINC01554, ATP6V1G1, SORT1, RBM14-RBM4, TCF7L1, RAPGEF1, DDIT4L, SLC27A6, ADGRA3, AC022784.6, LINC00886, TXNL4A, ENSG00000280132, ENSG00000214743, ENSG00000271022, ENSG00000270874, SCRN2, DNAH9,
GPAA1, KRT18P21, CRYBA2, GLB1L3, MRGPRF-AS1, ENSG00000214815, PPP2CB, LOC400026, CPLX2, MAT2B, ASIC1, MIR3155A, TEX15, YIPF4, ENSG00000264341, AMMECR1, AC034187.1, SDHAF2, PTGS1, KMT5A, KCTD18, COLEC12, ENSG00000268133, CFAP221, PDGFRA,
NEMP2-DT, ENSG00000274420, ENSG00000213964, AC017116.1, WAS, EBF1, SACK1F, EIF2AP1, ENSG00000232196, SQSTM1, ENSG00000280890, SARDH, ISOC2, OVCH1, NSG1, S100A2, AP000879.1, RAB30-DT, PDE2A-AS1, AS3MT, CCT4, MIR129-2, ZNF490, ZNF732, KDELR3,
PLPP2, AC092119.3, GRB10, CAMLG, ZNF668, BPIFB2, MGAT4A, ENSG00000227634, RPS19BP1, NIT2, EXOSC7, ENSG00000267129, GNG3, UBE2Q2P1, RNU1-30P, IMPDH1P10, TRAK2, SVOPL, PDE6D, TMEM255A, ADAMTS10, ENSG00000213018, ZNF407-AS1, RPL15, AP4M1,
ZC3H3, ENSG00000267082, NMD3, LOC400622, ZNF346, DCUN1D5, PWP1, BHLHE22-AS1, MCTS2, PPATP1, CFAP95-DT, XPO6, AL390786.1, RNU6-921P, TEAD2, ZC2HC1C, SGO1, DEAF1, PRAP1, TRIM45, TPD52, PDCD7, PRDM2, EFL1, AP2B1,
H1-5, ENSG00000255663, JTB-DT, MKLN1-AS, EAPP, SNPH, ENSG00000254265, SULT1C2P2, DHX33, DMTF1-AS1, RNU4-63P, MRPS31P5, MIR31HG, DPY19L4P2, AL357127.1, LINC01567, SRGAP3, ENSG00000249410, FGD3, LOC124901409, PLPP3, DDX50, AKNAD1, RPL17-C18orf32, ATOX1,
ENSG00000243225, ENSG00000259603, CTSC, MCIDAS, RABL3, EFCAB6, ZNF252P, ALDH7A1, ENSG00000236262, OTUD6B, TEX38, TMOD4, GRK6, FLNB, TOP3A, LINC01497, PARN, ENSG00000238287, ZNF513, SORBS1, DNM1L, CNN2, U2SURP-AS1, SPRY4, LCMT1-AS1,
PADI1, DUS3L, ENSG00000216676, DQX1, KCNE3, ENSG00000267676, FEZ2, SLC3A2, RNU6-92P, OXNAD1, GRIA4, CARS2, ACAT1, CDHR4, GYG1P1, ARV1, FAM133FP, ENSG00000227713, ACVR1C, DNAJA2-DT, RASL10B, LIPT2, TEX264, STEAP4, ENSG00000259319,
ENSG00000261702, AC022164.1, SEMA4B, BSPRY, ENSG00000215237, BLK, SNORA13, H2AC14, ENSG00000223635, CRYZL2P, IGLV3-12, SAMD8, ENSG00000282682, ENSG00000215223, PTCD3, AHRR, NSD1, YPEL3, AL031280.1, DDX60L, ALG2, RPS21P1, PRICKLE1, LSR, VTA1,
TAPT1-AS1, TBL3, DRC7, AXDND1, TBCCD1, ENSG00000273154, KCTD17, ELAVL1, ENSG00000235510, ENSG00000224426, TXNDC11, VPS13C, MIR6769B, MPC1, ENSG00000230418, DMBT1L1, SNORA50D, STARD8, STAT5A, MAPK4, OSCAR, AFF4-DT, RPL27AP2, MIR6769A, BTNL9,
SOFU1, PHF12, SNORD88C, GPR12, CDK5RAP3, LINC02682, GPR50-AS1, LINC02324, EPHB2, AC093734.1, TPST2P1, XKR8, TSPAN2, MRO, ALOX15P2, ENSG00000232273, CBFA2T3, MINDY2-DT, SEPTIN1, ZDHHC3, GALNT15, EIF4A1, TRAP1, NPAS2, CD101-AS1,
TRMT6, TNK1, FCSK, SBF2, AC010624.2, ENSG00000253079, NPY1R, HSD52, ENSG00000260549, HILPDA, LOC124902453, CD22, VRTN, DTL, LOC100420800, ENSG00000230658, KIAA1755, AHCYP4, C11orf16, ENSG00000105694, CFAP144, AP2B1P1, ASB16-AS1, COL8A1, PLD4,
AL121929.2, QRSL1, ENSG00000224334, KLHL7, LOC100533643, SLC28A1, ABCC4, ENSG00000267750, CHAF1A, ENSG00000226783, CRACR2A, YBX1P7, LOC345471, MIR4634, NRG3, ADGRB2, GDF7, REPS1, MROH6, ADAMTS18, ACKR1, BRD7P1, TSHR, CREB3L1, KCNK1,
RRAS2, ECEL1P2, RANBP1, ENSG00000226803, ENSG00000250304, GPD2, ENSG00000265257, NDUFA7, RPS27, ENSG00000259531, KCNA1, ATP6V0D1-DT, AC016737.1, DIDO1, KCNA7, SDCCAG8, KHSRPP1, RFX5-AS1, SH3BP2, TTC9, PBRM1, LSAMP, ZNF280B, RDXP1, LINC01550,
AL117328.2, ENSG00000260382, ISX, AL356481.3, MIR3150A, LOC124904890, PCMTD2, ZNF285, AL513327.1, AK8, PRSS55, PLD1, PHF3, ENSG00000253961, MOSPD2, CCL19, ADNP-AS1, ENSG00000274864, EPHX1, COPS8, ENSG00000279387, ENSG00000250103, FAT3, AP000864.1, ARAP1,
TEKT1, RN7SL685P, ENSG00000259020, METTL9, TLE3, ZRANB3, UPP2, CDK18, FAM197Y1, EIF2AK1, DDX49, PIK3R1, ENSG00000269516, TRAPPC8, TXNRD2, TMCO6, C1R, RFC4, PPP6R3, C7orf57, PIGX, MCOLN2, ZBTB43, AP001610.3, EGFL6,
ZFPM2, RAB11FIP5, CD101, ATXN1L, RN7SL39P, RPL27A, SYCP1, AC018731.1, WRAP73, PNPLA7, ENSG00000223488, ENSG00000236648, TPBGL, ENSG00000267261, LOC100130602, TNS3, ENSG00000280419, CCDC191, PDXDC1, ZNF805, STX10, ENSG00000259161, ANKS3, SIPA1L3, MYH1,
RIPOR2, GTF3C6, MIR5700, RPS27AP4, VIPR1, MEF2C-AS1, SMYD3, PPM1N, TDH, NEDD8-MDP1, CXCR4, RNF223, CDC42SE1, ENSG00000236008, RPL13A, AL512488.1, POU2F1, ALYREF, DHRS13, ENSG00000270160, CCDC33-AS1, MYC, AL023806.1, AVEN, LOC101926964,
ST8SIA6-AS1, CADM4, UBE2I, KAZALD1-DT, ENSG00000260184, ZNF329, FFAR2, SNORA24B, MAGEB16, ENSG00000226314, ENSG00000234688, OCSTAMP, SHOC1, MIR495, MTAP, NAALADL1, HINT2, ENSG00000226912, CATSPERG, NR2E1, ALDH3A2, ENSG00000229334, TCP10L, ADAM18, ELOVL7,
AC110769.2, HLCS, ENSG00000234685, SLC4A3, AP001062.3, DPYSL4, PCCA, VIRMA, MIR6515, GYS1, CCDC183, DIP2C, B4GALNT1, KLHDC9, TMEM242, BTRC, PPP1R2, ALDH1L1, SCG5, AC068134.2, BAP1, MNAT1, AC012363.1, FGF11, ENSG00000279865,
ADAMTS3, ENSG00000276685, KLHL12, FAS, CENATAC, ENSG00000250238, ENSG00000279093, STC2, MTUS2, KRAS, ANKH, MOB3A, BPNT2, CHAF1B, CSF1, RNU7-27P, PTPN4, OAS3, ENSG00000227709, SNHG33, BMS1P4, ARB2A, KMT2D, STK26, FXN,
MED17, CLN5, MIR5588, AC124944.1, ENSG00000224555, LOC100133102, ENSG00000228283, LEF1-AS1, ABCA13, ZNF341-AS1, ENSG00000233871, RGS5, ENSG00000256448, FABP5, FOXN3-AS1, PMEPA1, ENSG00000255947, ALKBH6, CU104787.1, CALB1, IFFO2, ADAD2, GALNT1, MARCHF5, ENSG00000250825,
LINC03002, ACTL8, M6PR, CEP70, SLC39A6, JPH3, SMIM35, CCM2, LCN12, MAP2K5, RN7SL448P, AL021707.4, ENSG00000281273, AP003355.2, PIGU, LINC01535, ENSG00000229931, MIR1-1HG, FMNL2, KLK2, SLC30A10, ENSG00000249947, ENSG00000251298, SUDS3, DAPK3,
ENSG00000215802, FHAD1, ENSG00000235013, AC145423.3, IL7R, RNU6-390P, AC006483.2, ZFAND2A, AF111169.2, CDC37, EMSY, NLRC5, ZIC4, MACROD2, GLG1, CHADL, ENSG00000281295, PRPF8, ENSG00000254733, RDH8, PRMT9, CHMP1A, ZNF292, MIR25, ENSG00000232332,
IPO13, ZNF615, HYLS1, RPSAP17, GBA1LP, AC006450.2, PDZK1, ENSG00000257681, MIR5089, EEFSEC, SNORD115-40, RASA1, DMXL1, POP4, GPRIN3, ENSG00000274547, CLN6, ENSG00000226419, NTRK3, IGF2BP1, URGCP-MRPS24, RAN, ZNF578, DLD, ITPKC,
FAM186A, ENSG00000267376, SLC27A1, HORMAD2, SLC25A36, AL121845.4, ADCK1, THAP6, AC245164.1, LINC01732, ST3GAL3, FGF13-AS1, YME1L1, ENSG00000254633, GFRA2, HLTF-AS1, LOC124904880, SLC30A6, GCFC2, BX322559.1, CDC42BPB, NDUFB8, MOV10L1, SLC19A3, PIK3CA-DT,
BTN3A1, RBMXL2, CCDC86P2, AP003119.1, KLK3, CYP4A27P, HEXIM1, AC107973.1, GRK2, ENSG00000280097, COMMD3, LOC124900380, DNAH17, PCF11, ZNF442, ENSG00000259580, AP001453.1, AL772202.1, C19orf12, TMED1, TSPEAR, ZNF571-AS1, ENSG00000279982, MIR1268A, ENSG00000228917,
ENSG00000283479, STAMBP, H2AC10P, ZFHX4-AS1, GPR161, CCL16, ENSG00000235454, MAOB, CKMT2, PAM16, PRKACB, ABCC11, AP001007.2, ENSG00000249189, BTF3P14, H4C13, ENSG00000228262, ASB8, NSMF, B4GALT2, INTS1, MIR95, TBC1D8-AS1, ENSG00000175170, RASSF5,
AL355297.3, AP001432.1, ENSG00000274468, LOC112267969, CFAP61, OVOL3, ENSG00000227110, ZBTB38, PABPC1L, MCRS1, IDH3B, RNU6-612P, LOC100422399, AL096869.3, LINC01762, MCF2L2P1, ENSG00000249661, C5AR2, SOCS3, LINC02872, PLGRKT, AC104365.2, TEX19, ACSBG2, FAM78A,
C2CD2L, ENSG00000260174, POFUT1, RBL1, CAPN2, ENSG00000251483, KCNJ9, GRSF1, DMBX1, PTPN21, MUC12, TLN2-AS2, MOK, AC021439.1, WASF3, PSCA, GALNT8, IRAK3, RPS6KA1, C1QTNF12, ENSG00000225039, MRPL47, SAP18, PTPN18, MYCL-AS1,
EHMT1, ENSG00000262772, SDSL, GABPA, GDNF, NRSN2, LGMN, STX4, MIR10B, ENSG00000279768, LOC105370103, RBM4, AC074050.2, ENSG00000258446, AC104151.1, FAM81A, LEPR, CASP2, RRM1, SPSB4, RBM19, CLIC5, CYB561, C12orf74, AP001198.2,
LOC102724323, ENSG00000239332, AC093732.2, CDKN1A, ENSG00000254779, FXYD5, KLHL26, OR2B2, CSF2, CCDC97, MIR1231, GFI1, ENSG00000234816, TRIM24, ENSG00000262670, ILF3, SMO, DDX24, LINC01391, MOSMO, LINGO1, TTC34, DPP9, IL17RD, AC078846.1,
ASB2, ENSG00000279809, NENFP3, HM13, PODXL, AC004233.3, ZNF260, KRT2, BLCAP, ZNF804B, ZNF506, MAPK14, PCOLCE2, HOXB2, AC113192.1, AC010894.3, PARLP1, AP004609.1, PSRC1, ENSG00000163602, COA6-AS1, MTRR, RUFY3, SPIRE1, PACRG,
NECAB1, ENSG00000205579, SSH2, RNU4ATAC, INTS11, LOC390282, MIR5191, MEMO1, ADD1, LOC101927557, AC010463.2, ENSG00000226025, LCK, TMEM186, FSTL1, TMEM266, AL136361.1, RBM18, SPG21, MIR4521, PMPCB, LINC01395, ENSG00000270371, TIGD6, FAM131A,
VEGFC, RAPSN, ANKRD36BP2, LINC02125, PRKCZ, ZFR, IAH1, ATP8B3, POM121L13P, PSMD10, MRPS2, CPQ, CENPCP1, GMNN, DNAJC19, ENSG00000253799, MIR600HG, GFAP, PELI1, RMC1, ENSG00000213452, CCT3, BRD3, VPS54, NOTCH3,
CHRNA6, TRAF3IP2, AL121929.1, TRNT1, ENSG00000229511, TIMP3, GORAB, TRIP13, AC068790.4, MAP3K4, GMDS-DT, AC145423.2, LRRFIP1, TM7SF2, CHML, KNCN, RNF149, ENSG00000182814, PANK1, COX6A1P4, SORL1, VSTM2A, PIANP, AAAS, AMPD3,
ACLY, NRSN1, H3P30, NR4A2, ZNF41, MAPK8IP2, ADI1, GNA14, LINC02372, IPO11, SOCS4, EVC, PRKG1-AS1, AEBP2, ENSG00000247381, PRR23A, LINC02363, ENSG00000279586, PAX8-AS1, AC092800.1, ZFTA, WDR35, CHN2, UBXN1, AL050327.1,
PER1, MCOLN3, LZTR1, KLHL20, ATP4A, AC000067.1, COL18A1, EMX2OS, AC116036.2, USP7P1, MIR6794, DLGAP5, MIR5708, RALGAPA2, ENSG00000283356, CHCHD5, C2orf92, DTNA, ZCCHC4, DAGLB, ACADM, ENSG00000232925, AC010319.4, ENSG00000214289, ENSG00000259217,
ENSG00000225807, ENSG00000217178, ENSG00000256371, KDM5D, LOC100996696, ENSG00000249012, RRS1-DT, AC242426.3, TRIM4, SERPINE3, VOPP1, APH1B, LINC03011, GLI3, ENSG00000270330, BBX, LOC124904917, POMT1, AXL, ECI2, PNPLA8, CCR7, COLQ, SPATA6L, MTARC1,
RASSF1, YIPF1, HSPE1, FBXL22, ARHGEF10L, TSHZ1, OTP, ENSG00000004866, RN7SKP92, MYL11, ENSG00000250391, ZNF862, MIR6828, PLD5, LINC00658, LRRC7-AS1, DNASE1, AC022509.3, PTPRD, LINC01756, BIN1, USP21, RNVU1-17, ENSG00000182921, ENSG00000236165,
FBXO46, RAB2B, EFEMP2, ENSG00000283251, TGM6, ENSG00000230530, NINJ2-AS1, MIR6081, ENSG00000249679, AKAP8, CTNNA1, LINC01280, ANGPTL8, KICS2, ENSG00000228043, IMMP2L, MVB12B, GTF2H3, WDFY3-AS2, AP005329.3, NUP43, PDX1, DOCK8, LOC124900370, SYN3,
ENSG00000268957, CA6, ENSG00000254127, ACTR1B, PIGBOS1, ENSG00000276210, MIR218-2, TOLLIP, AC032019.1, ENSG00000234629, RPL31P2, TTLL12, AC009570.1, ENSG00000259867, AC011472.3, AC005618.3, RAET1E, HLF, BLOC1S1, NRXN1-DT, H3C4, RPL5P2, LINC02453, PVALB, PACS1,
GPR132, RUSF1, LOC124904710, AGPAT4, CHRNA2, ENSG00000227660, CCKBR, ENSG00000244036, ALCAM, ENSG00000180105, PRR5-ARHGAP8, ENSG00000235967, ENSG00000225746, CNGB1, DPH5, MRPS16P3, PLD3, MIR524, NKAPP1, MED28, LOC107984195, IGLV4-60, VSTM5, WDR62, LINC02991,
RRM2, VCAN, AC027243.1, SERTAD4, MRPS27, METAP1, RAD18, ELL2, RPS2P31, RAB26, LRRN2, ENSG00000225603, AC027688.1, CEP72, ADAMTS14, PON2, ENSG00000261002, DHRS7B, IGLV3-32, VWA5B2, NELFA, CYB5D2, KIAA1586, HIGD1A, NDUFA6-DT,
KRT7, SLC68A1, DEFB124, ENSG00000259917, NLGN2, RDH10, ZNF205, ENSG00000259433, CPA5, SFTPD, CLIC4, ENSG00000151067, ENSG00000227133, PEX14, RFC1, GRID1, ADCY5, ENSG00000228958, NTPCR, PRMT5-DT, XRCC6, ENSG00000271490, SLC9A4, MIR4730, ZNF611,
CLK2, RELL1, THBS1, SCN8A, KLHL27, GOSR2, FAM53B, H2BC7, NACAD, MACF1, ARHGEF3, DRC1, ZNF714, ENSG00000227604, ENSG00000236244, NKAPD1, RPL17, H2BC14, EIF2S1, LOC124900521, SIRT3, ENSG00000214657, BIRC3, ENSG00000233644, TMEM14B,
ENSG00000267714, DOK7, AP4S1, AL356652.1, KANSL2, LRRTM1, ENSG00000216307, SPCS3-AS1, EXOC5, STX7, KIF4B, ENSG00000265934, ENSG00000280299, ENSG00000270598, IRF5, TGFB1, H2BC1, SCPEP1, ENSG00000231744, MX1, AL354861.3, MORN5, SLC25A45, SIRPB2, SPRED3,
CTAGE10P, FGL1, CCM2L, MX2, COTL1, UGT3A1, THADA, PSMB6, LRMDA, AKR1E2, SAXO5, FOXB2, ITGA7, NUP50, ENSG00000234177, MLLT6, ENSG00000275589, DEPDC1B, AL356966.1, ENSG00000250159, GPR137, ENSG00000277971, BNIP3L, ENSG00000220884, C1QTNF1,
LINC02709, ENSG00000257512, GLRX5P3, LOC643381, AC114803.1, CKLF, LINC00940, TMEM263, C11orf24, SMCO4, ENSG00000255734, AGGF1P9, UBL5, DBNDD1, ASCL2, KRT40, LOC100129847, ENSG00000224341, ENSG00000257582, FH, HENMT1, EP400, TRIO, ENSG00000239443, ZNF212
